Compound: Epoxomicin
Species: Homo sapiens
Database: Probes & Drugs

Targets (7):
- PSMB5 (proteasome 20S subunit beta 5): inhibitor; covalent; biochemical pActivity 7.88; cellular pActivity 7.58
- PSMB7 (proteasome 20S subunit beta 7): inhibitor; covalent
- PSMB1 (proteasome 20S subunit beta 1): biochemical pActivity 5.66; cellular pActivity 6.52
- PRE2: inhibitor; covalent
- PSMB2 (proteasome 20S subunit beta 2): biochemical pActivity 6.4
- CTSS (cathepsin S): biochemical pActivity 4.6
- PSMB6 (proteasome 20S subunit beta 6): inhibitor; covalent
